# bacterially unswollen

Organism: Caenorhabditis elegans
Source: WormBase phenotype annotations

Animals do not exhibit tail-swelling in response to infection by a bacterial pathogen (such as Microbacterium nematophilum) compared to control.

Genes whose perturbation gives this phenotype (44):
- bus-16: (allele) WBPaper00026735
- bus-19 (VTT domain-containing protein): (allele) WB:WBVar00145049; (allele) WB:WBVar00145057
- sur-2 (Mediator of RNA polymerase II transcription subunit 23): (allele) WBPaper00024311; (allele) WBPaper00026735
- unc-73 (CRAL-TRIO domain-containing protein;DH domain-containing protein;Rho guanine nucleotide exchange factor 26;Triple functional domain protein): (allele) WBPaper00040813
- bus-14: (allele) WBPaper00026735
- bus-8B (Alpha-1,3/1,6-mannosyltransferase ALG2): (allele) WBPaper00026735; (allele) WBPaper00031667
- bus-3: (allele) WBPaper00026735
- srf-3 (UDP-galactose/UDP-N-acetylglucosamine transporter srf-3): (allele) WBPaper00024246; (allele) WBPaper00026735; (allele) WBPaper00029153
- srlf-30 (SXP/RAL-2 family protein Ani s 5-like cation-binding domain-containing protein): (allele) WBPaper00026735
- srf-10: (allele) WBPaper00024246
- hlh-30 (Helix-loop-helix protein 30): (RNAi) WBPaper00027722
- let-60 (Ras protein let-60): (allele) WBPaper00040813
- ksr-1 (Kinase suppressor of Ras A): (allele) WBPaper00024311
- bus-18 (Lysophosphatidylinositol acyltransferase 10): (allele) WBPaper00026735
- bus-17 (Hexosyltransferase): (allele) WBPaper00026735; (allele) WBPaper00029153; (allele) WB:WBVar00145053
- ZK596.5 (ncRNA): (allele) WBPaper00026735
- bus-6 (Phosphatidylinositol-4,5-bisphosphate 4-phosphatase): (allele) WBPaper00026735
- ptr-15 (SSD domain-containing protein): (allele) WBPaper00026735
- unc-42 (Homeobox protein unc-42): (allele) WBPaper00026735
- egl-5 (Homeobox protein egl-5): (allele) WBPaper00026735
- egl-30 (Guanine nucleotide-binding protein subunit alpha): (allele) WBPaper00040813
- thn-2 (Pathogenesis-related protein 5-like): (RNAi) WBPaper00027722
- F53A9.8 (Zinc transporter Slc39a7): (RNAi) WBPaper00027722
- egl-8 (1-phosphatidylinositol 4,5-bisphosphate phosphodiesterase;1-phosphatidylinositol 4,5-bisphosphate phosphodiesterase beta egl-8;Phosphoinositide phospholipase C): (allele) WB:WBVar00145050
- bus-2 (Hexosyltransferase): (allele) WBPaper00026735
- bus-4 (N-acetylgalactosaminide beta-1,3-galactosyltransferase): (allele) WBPaper00026735; (allele) WBPaper00029153
- tax-4 (Cyclic nucleotide-gated channel): (allele) WB:WBVar00145030
- srf-2 (Glycosyltransferase family 92 protein F59C6.8): (allele) WBPaper00026735; (allele) WBPaper00029153
- mek-2 (Dual specificity mitogen-activated protein kinase kinase mek-2): (allele) WBPaper00024311
- drd-50 (ShKT domain-containing protein): (RNAi) WBPaper00027722
- bus-8A (Ovule protein): (allele) WBPaper00031667
- irg-5 (CUB-like domain-containing protein): (RNAi) WBPaper00027722
- ect-2 (Protein ECT2): (allele) WBPaper00040813
- clec-78 (C-type LECtin): (RNAi) WBPaper00027722
- srf-5 (WAP domain-containing protein): (allele) WBPaper00026735
- bus-10 (uncharacterized protein): (allele) WBPaper00026735
- bus-5 (dTDP-D-glucose 4,6-dehydratase): (allele) WBPaper00026735
- C50F4.8 (CPG4 domain-containing protein): (RNAi) WBPaper00027722
- lin-25 (Protein lin-25): (allele) WBPaper00024311
- bus-15: (allele) WBPaper00026735
- mpk-1 (Mitogen-activated protein kinase mpk-1): (allele) WBPaper00024311
- bus-12 (uncharacterized protein): (allele) WBPaper00026735; (allele) WBPaper00029153; (allele) WBPaper00037686
- lin-45 (Raf homolog serine/threonine-protein kinase): (allele) WBPaper00024311
- bus-1 (Acyltransferase): (allele) WBPaper00026735; (RNAi) WBPaper00032379

Identifier: WBPhenotype:0001413
Parent terms: is a tail morphology variant; is a pathogen resistance increased; is a response to bacteria variant
